Cell type: Paneth cell, Pyloric gland
Species: Homo sapiens
Database: CellMarker 2.0
Cell Ontology: CL:0000510
Papers: Identification of Paneth cells in pyloric glands associated with gastric and intestinal mixed-type intestinal metaplasia of the human stomach. Virchows Archiv : an international journal of pathology 2001 (PMID 11499835)
Tissue: Pyloric gland
Condition: normal

Marker genes (1):
- DEFA5 (defensin alpha 5): reported as HD-5; experiment (PMID 11499835)
